# Leukemia_Vallat03_31genes

Organism: Homo sapiens
Source: GeneSigDB
Tissue: Leukemia
Study organism: Human
Platform: affy_HuGeneFL
Source paper: PMID 12586635, Figure1ca1

Figure 1ca. Microarray data analysis showing relative up regulated gene expression levels of the B-CLL subset resistant to irradiation-induced apoptosis. (C) Comparisons between resistant samples only  before and after irradiation (R 1/R1  R 2/R2 Rm /Rm1)  showed modified expression of 58 transcripts (31 up- and 27 down-regulated). The green (down-regulation) to red (up-regulation) color scale indicates the relative values (fold change  FC) of gene expression levels.

Genes (24):
- ARHGEF2 (Rho/Rac guanine nucleotide exchange factor 2)
- ASNS (asparagine synthetase (glutamine-hydrolyzing))
- BCL2A1 (BCL2 related protein A1)
- GARS1 (glycyl-tRNA synthetase 1)
- HSP90B1 (heat shock protein 90 beta family member 1)
- IL2RA (interleukin 2 receptor subunit alpha)
- MAT2A (methionine adenosyltransferase 2A)
- MYO1C (myosin IC)
- NFKB2 (nuclear factor kappa B subunit 2)
- NFKBIA (NFKB inhibitor alpha)
- PLEK (pleckstrin)
- RBBP8 (RB binding protein 8, endonuclease)
- REL (REL proto-oncogene, NF-kB subunit)
- RELB (RELB proto-oncogene, NF-kB subunit)
- RHOG (ras homolog family member G)
- SIRPA (signal regulatory protein alpha)
- SLC1A5 (solute carrier family 1 member 5)
- SQSTM1 (sequestosome 1)
- TARS1 (threonyl-tRNA synthetase 1)
- TNFAIP3 (TNF alpha induced protein 3)
- TNFRSF9 (TNF receptor superfamily member 9)
- TRAF4 (TNF receptor associated factor 4)
- VASP (vasodilator stimulated phosphoprotein)
- YARS1 (tyrosyl-tRNA synthetase 1)
